Organism: Homo sapiens
Source: Harmonizome dataset CTD Gene-Chemical Interactions
Set type: chemical
Association: gene-chemical associations by manual literature curation
Measurement: association by literature curation

Genes (11):
NOS2, CCK, PARP1, BAX, IL2, EIF2A, MUC5AC, IL4, CASP3, IL5, MUC5B

Set: nivalenol
A trichothecene that has formula C15H20O7. (Chemical Entities of Biological Interest Ontology, CHEBI_7599)
Link: http://ctdbase.org/detail.go?type=chem&acc=C038405
